Disease: Charcot-Marie-Tooth disease dominant intermediate G
Species: Homo sapiens
Database: Rat Genome Database disease ontology annotations
Description: A Charcot-Marie-Tooth disease intermediate type that has material basis in heterozygous mutation in the NEFL gene on chromosome 8p21.
Identifier: DOID:0080294
Parent terms: is a Charcot-Marie-Tooth disease intermediate type; is a autosomal dominant disease
Evidence codes: IAGP association of genotype and phenotype

Genes annotated directly (1):
- NEFL (neurofilament light chain): IAGP from OMIM; IAGP from ClinVar PMID:12477167; IAGP from ClinVar PMID:25741868
